Organism: Homo sapiens
Source: LncTarD

Positively regulated targets (4):
- MAPK1 (mitogen-activated protein kinase 1): Colorectal cancer, cell proliferation(+); PMID 30484108
- MAPK3 (mitogen-activated protein kinase 3): Colorectal cancer, cell proliferation(+); PMID 30484108
- MT-CO2 (mitochondrially encoded cytochrome c oxidase II): Colorectal cancer, cell proliferation(+); PMID 30484108
- PAK2 (p21 (RAC1) activated kinase 2): Oral squamous cell carcinoma, ceRNA(miR-922), cell proliferation(+);cell migration(+);cell invasion(+);apoptosis process(-); PMID 31981240

Regulator (lncRNA or gene): CCHE1 (cervical carcinoma expressed PCNA regulatory lncRNA)
